Trim12c
Mus musculus, miEAA, miRTarBase mature

microRNAs (14):
mmu-miR-1187, mmu-miR-1198-5p, mmu-miR-1930-5p, mmu-miR-329-3p, mmu-miR-362-3p, mmu-miR-466a-5p, mmu-miR-466e-5p, mmu-miR-466f-3p, mmu-miR-466i-3p, mmu-miR-466p-5p, mmu-miR-467f, mmu-miR-511-3p, mmu-miR-664-3p, mmu-miR-669f-3p
